fundus dystrophy
Homo sapiens, Harmonizome dataset DISEASES Text-mining Gene-Disease Association Evidence Scores

Set type: disease
Association: gene-disease associations from automated text-mining of biomedical literature
Measurement: association by text-mining

Genes (220):
RDH5, RPE65, TIMP3, RDH12, CRB1, RPGRIP1, GUCY2D, EFEMP1, AIPL1, CEP290, CRX, ABCA4, LRAT, RHO, BBS1, AHI1, MERTK, RLBP1, CDHR1, LCA5, SDR9C7, IFT140, BBS4, NPHP1, TULP1,
CC2D2A, ROM1, CERKL, BBS2, BEST1, ARL6, INPP5E, DTHD1, SPATA7, GUCA1B, BBS12, GUCA1A, MKKS, BBS5, GRK1, DNAJB12, RIMS1, RPGR, ZNF674, CNGA3, RDH8, GABRR1, NR2E3, CRB2, BBS10,
MFRP, IMPG1, CNGB3, RGR, KCNV2, CNNM4, SMAP1, RTL8C, EFEMP2, OPN4, RHD, ACBD5, ARL13B, F10, CYP4V2, MCHR2, GUCA2A, VPS13B, CFAP418, IQCB1, PDE6C, RPGRIP1L, RDH11, ELOVL4, PDE6H,
PITPNM3, TENT5A, TTC8, NMNAT1, ADGRA3, GNAT2, LGSN, BBS7, RDH10, TMEM67, PDE6B, C1QTNF5, GABRR2, EYS, GPR75, ABHD2, CRB3, ATXN7, NRL, CHST7, ZNF41, IMPDH1, SUCNR1, KIFC3, RCVRN,
ZNF81, NR2E1, PCARE, OXR1, NCOA2, PRPH2, MCOLN1, RBP3, NPR1, GUCY2C, TOPORS, TIMP1, VSX2, MT4, ADAMTS18, USH2A, PCDH15, TSEN54, RS1, CABP4, LAMA1, PDE6G, CACNA1F, PNPT1, TMEM216,
PLA2G5, CDH23, PID1, ZNF222, DES, ELOVL5, APLN, ALMS1, SDCCAG8, OTX2, TUSC3, RAPH1, ARL3, BBS9, SLC9A7, PDE6D, GNAT1, SRSF5, CNTF, PDE6A, CHM, GLUL, APPL1, OTX1, RP9,
GSS, KIAA1549, MKS1, PALS1, CFAP410, MAN2B1, CNTFR, GFAP, PITPNM1, INPP5A, MCHR1, CRYAA, FGF2, TNFSF14, SAG, PAX6, CLN3, FRMD6, PLIN2, OSTM1, PRCD, SKP1, GJD2, TIMP2, SPTBN1,
RD3, UBR1, SFRP1, BDNF, RBP4, TUB, NPHP4, GJC1, PRKAR1A, CNTLN, FBLN1, NTF3, ACP3, HEPH, MMP2, POU4F1, TMTC1, RFX1, NYX, CX3CR1, TSPO, ECM1, SFRP5, CDX1, ATN1,
SLC19A2, LRBA, PSIP1, RBP1, RAB8A, USH1C, ISG20, NRTN, FGF1, CCNA1, COL11A1, ADAM9, PROM1, APLNR, OPN1LW, HMX1, COL2A1, CKM, CASP2, BCKDHA
